Zinc finger, C3HC4 RING-type
Homo sapiens, Enrichr library InterPro Domains 2019

Set type: genes whose proteins contain a domain or belong to a family
Resource: https://www.ebi.ac.uk/interpro/

Genes (27):
BRCA1 DTX1 DTX2 DTX4 IRF2BP1 LNX1 MKRN1 MKRN2 MKRN3 MKRN4P PEX2 RAG1 RNF112 RNF170 RNF187 RNF207 RNF213 SH3RF1 TRAF2 TRAF4 TRAF5 TRIM40 TRIM64 TRIM64B TRIM65
TRIM67 TRIM77
